SOX4
Homo sapiens, Enrichr library Enrichr Submissions TF-Gene Coocurrence

Set type: genes that most often occur with a transcription factor in gene lists submitted by users
Resource: http://amp.pharm.mssm.edu/Enrichr

Genes (299):
ABCA1, ACTB, ACTG1, ACTN1, ADAMTS1, ADGRG1, ADM, AHNAK, AKAP12, ALCAM, ANXA1, ANXA2, ANXA3, APP, ARID5B, ARL4C, ARRDC3, ATF3, ATP1B1, AURKB, B2M, BAMBI, BASP1, BCL11A, BCL6,
BHLHE40, BTG1, BTG2, CA2, CADM1, CCL2, CCN1, CCN2, CCNA2, CCND1, CCND2, CCNG2, CD24, CD44, CD9, CDC20, CDH1, CDH2, CDK1, CDK6, CDKN1A, CDKN1C, CEBPB, CEBPD, CELSR1,
CIRBP, CITED2, CKB, CKS2, CLU, CNN3, COL1A1, COL1A2, COL3A1, COL4A1, COL4A2, COL5A1, COL5A2, CSRP2, CSTB, CTDSP2, CTSD, CXCL10, CXCR4, CYP1B1, DBN1, DDIT4, DDR2, DHRS3, DLC1,
DNPEP, DPYSL2, DPYSL3, DUSP1, DUSP4, DUSP5, DUSP6, EFNB2, EGR1, EGR2, EMP1, ENC1, EPAS1, EPRS1, ERRFI1, ETS1, ETS2, EZR, F2R, FABP5, FADS1, FAT1, FHL2, FN1, FOS,
FOSL2, FOXO1, FOXO3, FSCN1, FSTL1, FTH1, GADD45A, GADD45B, GADD45G, GDF15, GJA1, GLUL, GNAS, GRN, GSN, H1-0, H1-2, HBEGF, HES1, HHAT, HIF1A, HMGA2, HMGB2, HMGCS1, HMOX1,
HOOK1, HOOK2, HSP90AA1, HSPA5, HSPA8, HSPB1, ICAM1, ID1, ID2, ID3, IER2, IER3, IFITM3, IGF1R, IGFBP2, IGFBP3, IGFBP4, IGFBP5, IGFBP7, INSIG1, IRF1, IRS2, ITGA6, ITM2C, JAG1,
JUN, JUNB, JUND, JUP, KDM5B, KLF10, KLF4, KLF6, KLF9, KRT18, LGALS1, LGALS3, LMNA, LRIG1, MAF, MAFB, MARCKS, MARCKSL1, MCL1, MDK, MEF2C, MEST, MKI67, MLF2, MMP14,
MMP2, MRPS12, MT2A, MTHFD2, MYC, MYH9, NCOA3, NDRG1, NEDD9, NFIA, NFIB, NFIL3, NFKBIA, NR2F2, NR4A2, NREP, NRIP1, NRP1, NUAK1, NUSAP1, ODC1, PBX1, PDLIM1, PHGDH, PHLDA1,
PIK3R1, PIM1, PKN1, PLAU, PLK2, PLPP3, PMAIP1, PMEPA1, PNRC1, POLR1G, PRC1, PRKCSH, PRNP, PRSS23, PSAP, PTGS2, PTMA, PTP4A3, PXDN, RGS2, RHOB, RND3, RRM2, RUNX1, S100A10,
S100A11, S100A4, S100A6, SAT1, SATB1, SCD, SDC1, SEMA3C, SERPINB8, SERPINE1, SERPINE2, SERPINH1, SGK1, SLC2A3, SLC38A2, SLC7A5, SMAD3, SMAD7, SMIM29, SOCS2, SOCS3, SOX11, SOX9, SPARC, SPP1,
SPRY1, SQLE, STAT1, STMN1, SULF2, TAGLN2, TCF4, TENT5A, TGFB2, TGFBI, TGFBR2, TGIF1, TGM2, THBS1, TIMP1, TIMP2, TIMP3, TINAGL1, TM4SF1, TMSB10, TNC, TNFAIP3, TNFRSF12A, TNFRSF21, TOP2A,
TPM1, TPM4, TRAF3, TRIB1, TRIB2, TSC22D1, TSC22D3, TUBA1A, TUBA1B, TUBB, TUBB2B, TUBB3, TXNIP, UBE2C, VCAN, VEGFA, VIM, WSB1, XBP1, ZFHX3, ZFP36, ZFP36L1, ZFP36L2, ZMIZ1
